Relations of Homo sapiens PRPF40A in curated interaction databases, through Pathway Commons

PRPF40A interacts with AAMP (BioGRID) [PMID 35271311]; ABCG1 (IntAct) [PMID 32814053]; ABI1 (BioGRID) [PMID 16055720]; ACIN1 (IntAct/BioGRID) [PMID 26186194, 28514442, 33961781]; ACTC1 (BioGRID) [PMID 30890647]; ADAL (IntAct) [PMID 32814053]; AKAP8L (IntAct) [PMID 16391387]; AKAP9 (BioGRID) [PMID 15456888]; AKR1C8 (IntAct) [PMID 32814053]; ALG13 (BioGRID) [PMID 29395067]; ALKBH3 (IntAct) [PMID 32814053]; AMBRA1 (BioGRID) [PMID 35271311]; ANAPC10 (HPRD) [PMID 16055720]; ANKEF1 (IntAct) [PMID 32814053]; ANKRD50 (BioGRID) [PMID 33961781]; ANLN (BioGRID) [PMID 31586073, 33961781]; ANXA4 (IntAct) [PMID 32814053]; APBB1 (HPRD) [PMID 16055720]; APBB1IP (BioGRID) [PMID 16055720]; AR (BioGRID) [PMID 35785414]; ARFGEF2 (BIND/IntAct/BioGRID/HPRD) [PMID 15231748]; ARFIP2 (IntAct) [PMID 32814053]; ARID1A (HPRD) [PMID 16055720]; ARL6IP4 (IntAct) [PMID 32814053]; ASXL2 (IntAct/BioGRID/HPRD) [PMID 15231748].
PRPF40A interacts with ATAD3A (BioGRID) [PMID 16055720]; ATF4 (IntAct) [PMID 32814053]; ATG10 (IntAct) [PMID 32814053]; ATG4D (BioGRID) [PMID 35271311]; ATXN2L (BioGRID) [PMID 24981860]; ATXN3 (BioGRID) [PMID 30455355]; B3GNT2 (BioGRID) [PMID 33961781]; BAAT (IntAct) [PMID 32814053]; BAG6 (BIND/IntAct/BioGRID/HPRD) [PMID 15231748]; BAP1 (BioGRID) [PMID 35446349]; BARD1 (BioGRID) [PMID 22990118]; BCAT1 (IntAct) [PMID 32814053]; BCHE (IntAct) [PMID 32814053]; BEND7 (IntAct/BioGRID) [PMID 32296183]; BIRC3 (BioGRID) [PMID 30948266]; BRD3 (BioGRID) [PMID 30554943, 31753913]; BRD4 (IntAct/BioGRID) [PMID 15231748, 30554943, 31239290, 32416067, 35987950]; BRD7 (BioGRID) [PMID 30940648]; C1orf131 (BioGRID) [PMID 26472760]; C1orf35 (BioGRID) [PMID 24981860, 33961781]; C3orf36 (IntAct) [PMID 32814053]; CAP2 (IntAct/BioGRID) [PMID 15231748]; CAPN2 (IntAct) [PMID 32814053]; CAPN3 (IntAct) [PMID 32814053]; CBX4 (IntAct/BioGRID) [PMID 24981860, 32814053].
PRPF40A interacts with CCDC9 (IntAct/BioGRID) [PMID 26186194, 28514442, 33961781]; CCNC (IntAct) [PMID 32814053]; CCNF (BioGRID) [PMID 33729478, 36114006]; CCNL1 (IntAct/BioGRID) [PMID 32296183, 32814053]; CCNT1 (IntAct/BioGRID) [PMID 24981860]; CCT2 (BioGRID/HPRD) [PMID 16055720]; CCT4 (BioGRID/HPRD) [PMID 16055720]; CCT7 (BioGRID/HPRD) [PMID 15231748, 16055720]; CCZ1 (BioGRID) [PMID 35271311]; CCZ1B (BioGRID) [PMID 35271311]; CD209 (IntAct) [PMID 32814053]; CDC23 (IntAct) [PMID 32814053]; CDK11A (IntAct/BioGRID) [PMID 23602568]; CDK12 (BIND/IntAct/BioGRID) [PMID 15231748, 16055720]; CDK13 (BIND/IntAct/BioGRID/HPRD) [PMID 15231748]; CDK9 (BioGRID) [PMID 24981860]; CDKN2C (IntAct) [PMID 32814053]; CDS2 (IntAct) [PMID 32814053]; CDX2 (BioGRID) [PMID 35271311]; CEP164 (HPRD) [PMID 16055720]; CFAP100 (IntAct) [PMID 32814053]; CFAP20 (IntAct/BioGRID) [PMID 28514442]; CFDP1 (HPRD) [PMID 16169070]; CFTR (IntAct) [PMID 36012204]; CHD3 (BIND/IntAct/BioGRID/HPRD) [PMID 15383276, 28977666].
PRPF40A interacts with CHD4 (BioGRID) [PMID 28977666]; CHEK2 (IntAct/BioGRID) [PMID 23178491]; CHERP (IntAct/BioGRID) [PMID 22365833]; CHMP4C (BioGRID) [PMID 31586073]; CIAO2B (IntAct) [PMID 32814053]; CIT (BioGRID) [PMID 31586073]; CLEC4M (HPRD) [PMID 15231748]; CLTA (IntAct) [PMID 32814053]; COA7 (IntAct) [PMID 32814053]; COL2A1 (IntAct) [PMID 32814053]; COLGALT1 (BioGRID) [PMID 26344197]; COPS5 (IntAct/BioGRID) [PMID 21145461]; CPSF1 (BioGRID) [PMID 24981860]; CPSF2 (BioGRID) [PMID 24981860]; CPSF6 (BioGRID) [PMID 16055720, 24981860, 35271311]; CPSF7 (BioGRID) [PMID 24981860]; CRCP (BioGRID) [PMID 33961781]; CRCT1 (IntAct) [PMID 32814053]; CROT (IntAct) [PMID 32814053]; CRYBB3 (IntAct) [PMID 32814053]; CSNK1D (BioGRID) [PMID 24981860]; CSNK2A1 (IntAct/BioGRID) [PMID 22113938, 26186194, 28514442, 33961781]; CSNK2A2 (IntAct/BioGRID) [PMID 26186194, 28514442, 33961781]; CT45A1 (IntAct/BioGRID) [PMID 32296183]; CTNNB1 (IntAct) [PMID 32814053].
PRPF40A interacts with CTTN (BioGRID) [PMID 24981860]; CUL1 (HPRD) [PMID 14603323]; CUL3 (IntAct/BioGRID) [PMID 21145461]; CUL7 (BioGRID) [PMID 24711643]; CYBRD1 (IntAct) [PMID 32814053]; CYFIP1 (BioGRID) [PMID 16055720]; CYFIP2 (BioGRID) [PMID 16055720]; CYP2C8 (IntAct) [PMID 32814053]; DAAM1 (IntAct/BioGRID) [PMID 15231748]; DCAF13 (BioGRID) [PMID 24981860]; DCPS (BioGRID) [PMID 29478914]; DDIT4L (IntAct/BioGRID) [PMID 32296183]; DDRGK1 (BioGRID) [PMID 32807901]; DDX18 (BioGRID) [PMID 22939629]; DDX21 (BioGRID) [PMID 35271311]; DDX23 (BioGRID) [PMID 34079125]; DDX39B (BioGRID) [PMID 27684187]; DDX41 (IntAct) [PMID 25920683]; DDX42 (BioGRID) [PMID 24981860]; DDX46 (IntAct/BioGRID) [PMID 16055720, 26186194, 28514442]; DDX5 (BioGRID) [PMID 22939629]; DDX56 (BioGRID) [PMID 24981860]; DDX6 (BioGRID) [PMID 24981860]; DEK (BioGRID) [PMID 35831314]; DHRS1 (IntAct) [PMID 32814053].
PRPF40A interacts with DHX15 (BioGRID) [PMID 16055720]; DHX8 (IntAct/BioGRID) [PMID 22365833, 34079125]; DHX9 (BioGRID) [PMID 16055720]; DIAPH1 (IntAct/BioGRID/HPRD) [PMID 15231748, 16055720]; DLX3 (IntAct) [PMID 32814053]; DNAJA3 (IntAct) [PMID 32814053]; DOCK10 (IntAct) [PMID 32814053]; DOT1L (BioGRID) [PMID 35850772]; DPF1 (IntAct) [PMID 32814053]; DPF2 (BioGRID) [PMID 35831314]; DPYSL5 (IntAct) [PMID 32814053]; DYRK2 (IntAct) [PMID 32707033]; DZIP1 (IntAct/BioGRID) [PMID 32296183]; DZIP1L (IntAct/BioGRID) [PMID 32296183]; EED (BioGRID) [PMID 24457600]; EIF3F (IntAct) [PMID 32814053]; EIF4A3 (BioGRID) [PMID 22939629]; EIF5 (BioGRID) [PMID 35831314]; EIF5A (BioGRID) [PMID 24981860]; ELL2 (IntAct) [PMID 32814053]; EMC10 (BioGRID) [PMID 35271311]; EMC2 (BioGRID) [PMID 27342126]; ENAH (HPRD) [PMID 9171351]; EP300 (BioGRID) [PMID 30110629]; EPB41L2 (BioGRID) [PMID 24981860, 35831314].
PRPF40A interacts with ERG (BioGRID) [PMID 24591637]; ERLEC1 (BioGRID) [PMID 33961781]; ESR2 (BioGRID) [PMID 29509190]; EVL (BioGRID) [PMID 16055720]; EWSR1 (BioGRID) [PMID 24999758]; FAM133A (BioGRID) [PMID 33961781]; FAM135B (IntAct) [PMID 32814053]; FAM167A (IntAct) [PMID 32814053]; FAM76A (BioGRID) [PMID 24981860]; FAM76B (BioGRID) [PMID 24981860]; FAM9A (IntAct) [PMID 32814053]; FANCD2 (BioGRID) [PMID 31180492]; FASLG (HPRD) [PMID 11741599]; FERRY3 (IntAct) [PMID 32814053]; FGD5 (IntAct) [PMID 32814053]; FIP1L1 (BioGRID) [PMID 24981860]; FMN1 (BioGRID/HPRD) [PMID 8605874, 11604498]; FMNL1 (BIND/IntAct/BioGRID/HPRD) [PMID 15231748, 16055720]; FMNL2 (IntAct/BioGRID/HPRD) [PMID 15231748]; FMNL3 (IntAct/BioGRID/HPRD) [PMID 9171351, 15231748]; FN1 (BIND/HPRD) [PMID 15231748]; FNBP4 (BIND/IntAct/BioGRID/HPRD) [PMID 15231748, 33961781]; FOLR1 (BioGRID) [PMID 34185411]; FRA10AC1 (IntAct/BioGRID) [PMID 22365833]; G3BP1 (IntAct) [PMID 34901782].
PRPF40A interacts with GABRA1 (BioGRID) [PMID 36030824]; GALNT2 (BioGRID) [PMID 22939629]; GAPDH (BioGRID) [PMID 16055720]; GAS7 (HPRD) [PMID 16055720]; GATA1 (IntAct/BioGRID) [PMID 35140242]; GATA3 (IntAct/BioGRID) [PMID 35140242]; GATA4 (BioGRID) [PMID 35182466]; GLDC (BioGRID) [PMID 34244482]; GLYR1 (IntAct) [PMID 32814053]; GSK3A (BioGRID) [PMID 27684187]; GTF2H1 (IntAct) [PMID 32814053]; H1-10 (BioGRID) [PMID 35831314]; H1-4 (BioGRID) [PMID 33961781]; H2AJ (BioGRID) [PMID 33961781]; H4C1 (BioGRID) [PMID 30804502]; H4C11 (BioGRID) [PMID 30804502]; H4C12 (BioGRID) [PMID 30804502]; H4C13 (BioGRID) [PMID 30804502]; H4C14 (BioGRID) [PMID 30804502]; H4C15 (BioGRID) [PMID 30804502]; H4C16 (BioGRID) [PMID 30804502]; H4C2 (BioGRID) [PMID 30804502]; H4C3 (BioGRID) [PMID 30804502]; H4C4 (BioGRID) [PMID 30804502]; H4C5 (BioGRID) [PMID 30804502].
PRPF40A interacts with H4C6 (BioGRID) [PMID 30804502]; H4C8 (BioGRID) [PMID 30804502]; H4C9 (BioGRID) [PMID 30804502]; HDLBP (BioGRID) [PMID 36244648]; HECTD1 (BioGRID) [PMID 29511261]; HELLS (IntAct) [PMID 32814053]; HERC2 (BioGRID) [PMID 29511261]; HIPK1 (BIND/IntAct/BioGRID) [PMID 15231748]; HNRNPA1 (BioGRID) [PMID 34079125]; HNRNPC (BioGRID) [PMID 35831314]; HNRNPF (BioGRID) [PMID 16055720]; HNRNPK (BioGRID) [PMID 16055720]; HNRNPM (BioGRID) [PMID 22939629]; HNRNPR (BioGRID) [PMID 22939629]; HNRNPU (BioGRID) [PMID 16055720]; HNRNPUL1 (IntAct/BioGRID) [PMID 15231748, 16169070]; HOXA5 (BioGRID) [PMID 24981860]; HSF1 (BioGRID) [PMID 36339263]; HSPA1A (BioGRID) [PMID 32687490]; HSPA1B (BioGRID) [PMID 32687490]; HSPA1L (BioGRID) [PMID 33957083]; HSPA7 (BioGRID) [PMID 32687490]; HSPB1 (IntAct/BioGRID) [PMID 25277244]; HSPBAP1 (IntAct) [PMID 32814053]; HSPG2 (BIND/HPRD) [PMID 15231748].
PRPF40A interacts with HSPH1 (HPRD) [PMID 15231748]; HTT (BIND/IntAct/BioGRID/HPRD) [PMID 9700202, 15383276, 16391387, 17161366, 17500595, 32814053]; HUS1 (BioGRID) [PMID 35271311]; ICE2 (BioGRID) [PMID 33961781]; IFI16 (BioGRID) [PMID 25693804]; IFI27L1 (BioGRID) [PMID 33961781]; IFI6 (BioGRID) [PMID 33961781]; IFITM3 (HPRD) [PMID 16055720]; IL1RAP (BIND/IntAct/BioGRID/HPRD) [PMID 15231748]; IRF9 (HPRD) [PMID 15383276]; ITCH (HPRD) [PMID 16055720]; JMJD6 (IntAct/BioGRID) [PMID 21555454, 26186194, 28514442, 33961781]; JMJD7 (IntAct) [PMID 32814053]; JUN (IntAct) [PMID 25609649]; KAT6A (BioGRID) [PMID 15231748]; KCTD17 (IntAct) [PMID 32814053]; KDF1 (BioGRID) [PMID 32239614]; KIF14 (BioGRID) [PMID 31586073]; KIF20A (BioGRID) [PMID 31586073]; KIF23 (BioGRID) [PMID 31586073]; KLHDC4 (IntAct) [PMID 32814053]; KLHL36 (IntAct) [PMID 32814053]; KMT2B (HPRD) [PMID 9171351]; KRBOX4 (IntAct) [PMID 32814053]; LARP7 (IntAct/BioGRID) [PMID 21900206].
PRPF40A interacts with LGALS9C (IntAct) [PMID 32814053]; LHFPL2 (HPRD) [PMID 15231748]; LHX5 (IntAct) [PMID 32814053]; LONRF2 (IntAct) [PMID 32814053]; LRPPRC (BioGRID) [PMID 15456888]; LRRK2 (IntAct) [PMID 31046837]; LTBP3 (BIND/IntAct/BioGRID/HPRD) [PMID 15231748]; LUC7L (IntAct/BioGRID) [PMID 26186194, 28514442]; MAB21L2 (BioGRID) [PMID 33961781]; MALAT1 (BioGRID) [PMID 28973437]; MAOB (IntAct) [PMID 32814053]; MAP1LC3A (BIND/IntAct/BioGRID/HPRD) [PMID 15383276]; MAPKAPK2 (BioGRID) [PMID 33961781]; MARK2 (BioGRID) [PMID 35271311]; MARK4 (BioGRID) [PMID 35271311]; MAU2 (BioGRID) [PMID 31010829]; MECP2 (BioGRID/HPRD) [PMID 9171351, 14618241]; MEN1 (BioGRID) [PMID 35850772]; MEPCE (BioGRID) [PMID 24981860]; MFAP1 (BioGRID) [PMID 24981860]; MLST8 (IntAct) [PMID 32814053]; MMP11 (BIND/HPRD) [PMID 15231748]; MPI (IntAct) [PMID 32814053]; MRI1 (IntAct) [PMID 32814053]; MRM1 (IntAct) [PMID 32814053].
PRPF40A interacts with MRPL1 (IntAct/BioGRID) [PMID 26496610]; MRPL38 (BioGRID) [PMID 26344197]; MRPL42 (BioGRID) [PMID 33961781]; MST1R (IntAct/BioGRID) [PMID 35384245]; MYC (IntAct/BioGRID) [PMID 32814053, 35013218, 36424410]; MYCN (BioGRID) [PMID 35013218]; NAA40 (BioGRID) [PMID 33916271]; NAA60 (IntAct) [PMID 32814053]; NCBP1 (IntAct) [PMID 32960270]; NCBP2 (IntAct) [PMID 32960270]; NCBP3 (IntAct/BioGRID) [PMID 26186194, 26382858, 28514442, 32960270, 33961781]; NCKAP1L (BioGRID) [PMID 16055720]; NCSTN (BioGRID) [PMID 22939629]; NEDD4 (HPRD) [PMID 16055720]; NEIL3 (IntAct/BioGRID) [PMID 26496610]; NFKBIL1 (BioGRID) [PMID 33961781]; NKAP (IntAct/BioGRID) [PMID 22365833, 26186194, 28514442]; NKAPD1 (IntAct/BioGRID) [PMID 32296183]; NOMO1 (BioGRID) [PMID 35271311]; NONO (BioGRID) [PMID 16055720]; NPM3 (BioGRID) [PMID 26344197]; NPRL2 (HPRD) [PMID 16391387]; NR2C2 (IntAct/BioGRID) [PMID 26496610, 30463901]; NRIP1 (BioGRID) [PMID 35271311]; NSRP1 (BioGRID) [PMID 24981860].
PRPF40A interacts with NTRK1 (BioGRID) [PMID 25921289]; NUCKS1 (BioGRID) [PMID 35831314]; NUDT21 (BioGRID) [PMID 24981860]; NUF2 (BioGRID) [PMID 35271311]; NUFIP2 (BioGRID) [PMID 24981860]; NUP35 (BioGRID) [PMID 32344865]; NUP43 (IntAct) [PMID 32814053]; NUPR1 (BioGRID) [PMID 32780723]; OBSL1 (BioGRID) [PMID 24711643]; OGFOD2 (IntAct) [PMID 32814053]; OTUD7B (IntAct) [PMID 32814053]; PARP1 (BioGRID) [PMID 35013556]; PAXIP1 (BioGRID) [PMID 22990118]; PBK (BioGRID) [PMID 35271311]; PCBP2 (BIND/IntAct/BioGRID/HPRD) [PMID 15231748]; PCYT2 (IntAct) [PMID 32814053]; PDCD7 (BIND/IntAct/BioGRID/HPRD) [PMID 15231748]; PDE4A (IntAct) [PMID 32814053]; PDZD2 (BioGRID) [PMID 26499835]; PECAM1 (BIND/IntAct/BioGRID/HPRD) [PMID 15231748]; PELP1 (BioGRID) [PMID 35831314]; PER1 (IntAct) [PMID 32814053]; PES1 (BioGRID) [PMID 25825154]; PFKL (IntAct/BioGRID/HPRD) [PMID 15231748]; PHKG2 (BioGRID) [PMID 35271311].
PRPF40A interacts with PIAS1 (IntAct/BioGRID/HPRD) [PMID 15231748]; PIAS3 (IntAct/BioGRID/HPRD) [PMID 15231748]; PIAS4 (BIND/IntAct/BioGRID/HPRD) [PMID 15383276]; PICK1 (IntAct/BioGRID) [PMID 32296183]; PIN1 (HPRD) [PMID 16055720]; PINK1 (BioGRID) [PMID 31300519]; PITPNB (IntAct) [PMID 32814053]; PLEKHA4 (BioGRID) [PMID 31091453]; PLEKHA5 (HPRD) [PMID 16055720]; PLIN3 (IntAct) [PMID 32814053]; PML (BioGRID) [PMID 34795231]; PNN (IntAct/BioGRID) [PMID 26186194, 28514442, 33961781]; POLA2 (IntAct) [PMID 32814053]; POLQ (BioGRID) [PMID 35271311]; POLR1G (HPRD) [PMID 15231748]; POLR2E (BioGRID) [PMID 35831314]; POLR2I (IntAct) [PMID 32814053]; POP1 (BioGRID) [PMID 24981860]; PPBP (IntAct) [PMID 32814053]; PPIE (BioGRID) [PMID 27684187]; PPIG (IntAct/BioGRID) [PMID 22365833]; PPIL4 (BioGRID) [PMID 24981860]; PPP1CC (BioGRID) [PMID 30344098]; PPP1R10 (BioGRID) [PMID 24981860]; PPP1R12A (BioGRID) [PMID 35831314].
PRPF40A interacts with PPP1R21 (IntAct) [PMID 32814053]; PPP1R35 (IntAct/BioGRID) [PMID 26496610]; PPP2R2B (IntAct) [PMID 19156129]; PPP4R3A (BioGRID) [PMID 35831314]; PQBP1 (HPRD) [PMID 16055720]; PRC1 (BioGRID) [PMID 31586073]; PRKAG1 (IntAct) [PMID 32814053]; PRKAR1A (IntAct/BioGRID/HPRD) [PMID 15231748]; PRKD2 (BioGRID) [PMID 35271311]; PRKN (BioGRID) [PMID 35509820, 35987950]; PRP4K (BioGRID) [PMID 24981860]; PRPF38A (BioGRID) [PMID 24981860]; PRPH2 (IntAct) [PMID 32814053]; PRSS12 (IntAct/BioGRID) [PMID 26496610]; PSG5 (BIND/IntAct/BioGRID/HPRD) [PMID 15231748]; PSME3 (BioGRID) [PMID 29934401]; PSPC1 (BioGRID) [PMID 24981860]; PTBP1 (BioGRID) [PMID 34133714]; PTPN4 (IntAct) [PMID 32814053]; PTPRF (BIND/IntAct/BioGRID/HPRD) [PMID 15231748]; PUF60 (BioGRID) [PMID 26344197, 33961781]; RAB3GAP2 (BioGRID) [PMID 35831314]; RABGAP1L (IntAct) [PMID 32814053]; RABL6 (BioGRID) [PMID 35831314]; RAD9A (BioGRID) [PMID 35271311].
PRPF40A interacts with RAF1 (BioGRID) [PMID 36244648]; RAPGEF3 (HPRD) [PMID 16055720]; RBBP7 (BioGRID) [PMID 35831314]; RBM25 (BioGRID) [PMID 24981860, 26344197, 33961781, 35271311, 35831314]; RBM39 (IntAct/BioGRID) [PMID 22365833, 25416956, 28302793, 32814053]; RBMX2 (IntAct/BioGRID) [PMID 22365833]; RCC2 (BioGRID) [PMID 16055720]; RCHY1 (BioGRID) [PMID 34091597]; RELA (IntAct) [PMID 32814053]; RHEB (IntAct) [PMID 32814053]; RIGI (BioGRID) [PMID 32513696]; RLF (BIND/IntAct/BioGRID/HPRD) [PMID 15231748]; RNF10 (IntAct) [PMID 32814053]; RNF113A (BioGRID) [PMID 35819319]; RNF149 (BioGRID) [PMID 33961781]; RNF31 (BioGRID) [PMID 27545878]; RNF4 (BioGRID) [PMID 29180619]; RNPS1 (IntAct/BioGRID) [PMID 17353931, 26186194, 26344197, 28514442, 33961781]; RNU1-4 (BioGRID) [PMID 15456888]; RNU2-1 (BioGRID) [PMID 15456888]; RPA1 (BioGRID) [PMID 24332808]; RPA2 (BioGRID) [PMID 24332808]; RPA3 (BioGRID) [PMID 24332808]; RPL13 (BioGRID) [PMID 33961781]; RPL13A (BioGRID) [PMID 33961781].
PRPF40A interacts with RPL35A (BioGRID) [PMID 33961781]; RPL37A (BioGRID) [PMID 22939629]; RPL4 (BioGRID) [PMID 16055720]; RPLP0 (BioGRID) [PMID 16055720]; RPS19 (BioGRID) [PMID 24981860, 35831314]; RPS9 (BioGRID) [PMID 22939629]; RRS1 (BioGRID) [PMID 22939629]; RSRC1 (IntAct) [PMID 32814053]; SAP18 (BioGRID) [PMID 22939629, 33961781]; SART1 (BioGRID) [PMID 24981860, 26344197]; SCAMP1 (IntAct) [PMID 32814053]; SCP2 (IntAct) [PMID 32814053]; SDCBP (IntAct/BioGRID) [PMID 25416956]; SDCBP2 (IntAct/BioGRID) [PMID 21516116, 25416956, 31515488, 32296183]; SDF4 (IntAct) [PMID 32814053]; SDK1 (BIND/IntAct/BioGRID) [PMID 15231748]; SEMA4G (IntAct) [PMID 32814053]; SERBP1 (BioGRID) [PMID 33961781]; SERPINB9 (IntAct/BioGRID/HPRD) [PMID 16169070]; SF1 (IntAct/BioGRID/HPRD) [PMID 15456888, 16055720, 26420826]; SF3A1 (IntAct/BioGRID/HPRD) [PMID 16055720, 22365833, 35271311]; SF3A2 (IntAct/BioGRID/HPRD) [PMID 16055720, 17332742]; SF3A3 (BioGRID) [PMID 16055720]; SF3B1 (BioGRID/HPRD) [PMID 16055720, 35271311, 35831314]; SF3B2 (IntAct/BioGRID) [PMID 16055720, 22365833].
PRPF40A interacts with SF3B3 (BioGRID/HPRD) [PMID 16055720]; SF3B4 (BioGRID/HPRD) [PMID 16055720, 24981860]; SFPQ (BioGRID) [PMID 16055720]; SH3BP5L (IntAct) [PMID 32814053]; SHCBP1L (IntAct) [PMID 32814053]; SHOX2 (IntAct) [PMID 32814053]; SIRT7 (BioGRID) [PMID 22586326]; SKA3 (BioGRID) [PMID 33106477]; SLC30A4 (IntAct/BioGRID) [PMID 26186194, 28514442, 33961781]; SLFN12 (IntAct) [PMID 32814053]; SMAD4 (BIND/IntAct/BioGRID/HPRD) [PMID 15231748]; SMARCA4 (BioGRID) [PMID 35831314]; SMARCA5 (BioGRID) [PMID 35831314]; SMARCC1 (BioGRID/HPRD) [PMID 16055720, 35831314]; SMARCC2 (BioGRID/HPRD) [PMID 16055720, 35831314]; SMARCE1 (BioGRID/HPRD) [PMID 16055720, 35831314]; SMG6 (IntAct) [PMID 32814053]; SMIM12 (IntAct) [PMID 32814053]; SMURF1 (HPRD) [PMID 16055720]; SNCA (IntAct) [PMID 32814053]; SNF8 (IntAct) [PMID 32814053]; SNIP1 (IntAct/BioGRID) [PMID 22365833, 24981860]; SNRNP40 (BioGRID) [PMID 37689310]; SNRNP70 (IntAct/BioGRID/HPRD) [PMID 15231748, 26344197, 29802200, 35831314]; SNRPA (BioGRID) [PMID 35271311].
PRPF40A interacts with SNRPA1 (BioGRID) [PMID 33961781]; SNRPB (BioGRID) [PMID 35271311]; SNRPB2 (BioGRID) [PMID 35271311]; SNRPC (BioGRID) [PMID 35271311]; SNU13 (BioGRID) [PMID 22939629]; SNW1 (IntAct/BioGRID) [PMID 20467437, 32814053]; SON (IntAct/BioGRID/HPRD) [PMID 15231748]; SP7 (IntAct/BioGRID) [PMID 35140242]; SPATA1 (IntAct/BioGRID) [PMID 28514442]; SPATS1 (IntAct) [PMID 32814053]; SPMIP2 (IntAct/BioGRID) [PMID 32296183]; SPRY4 (IntAct) [PMID 32814053]; SPRYD7 (IntAct) [PMID 32814053]; SREK1 (IntAct/BioGRID) [PMID 32296183]; SREK1IP1 (IntAct/BioGRID) [PMID 32296183]; SRPK2 (HPRD) [PMID 9171351]; SRRM1 (BioGRID) [PMID 16159877]; SRRM2 (BioGRID) [PMID 16159877, 26344197]; SRSF1 (BioGRID) [PMID 35831314]; SRSF10 (BioGRID) [PMID 34316707]; SRSF11 (BioGRID) [PMID 33961781]; SRSF7 (BioGRID) [PMID 33961781]; SSRP1 (BioGRID) [PMID 35271311]; STAU1 (BioGRID) [PMID 23125841]; STIM2 (BIND/IntAct/BioGRID/HPRD) [PMID 15231748].
PRPF40A interacts with SYMPK (IntAct) [PMID 32814053]; SYNCRIP (IntAct/BioGRID) [PMID 26496610]; SYNE3 (BioGRID) [PMID 35271311]; SYT2 (BioGRID) [PMID 33961781]; SYT6 (BioGRID) [PMID 33961781]; TAF2 (BioGRID) [PMID 24981860]; TAL1 (IntAct/BioGRID) [PMID 35140242]; TCAP (IntAct) [PMID 32814053]; TCEAL9 (BioGRID/HPRD) [PMID 9171351]; TCERG1 (BioGRID) [PMID 22939629]; TECTB (BioGRID) [PMID 33961781]; TEN1 (IntAct) [PMID 32814053]; TERF2 (IntAct/BioGRID) [PMID 26186194, 28514442, 33961781]; TERF2IP (IntAct/BioGRID) [PMID 26186194, 28514442, 33961781, 34079125]; TGM1 (IntAct) [PMID 32814053]; TGM5 (IntAct) [PMID 32814053]; TIPARP (BioGRID) [PMID 35439318]; TMEFF2 (IntAct) [PMID 32814053]; TMEM171 (IntAct) [PMID 32814053]; TMEM63B (BioGRID) [PMID 35271311]; TOP1 (BioGRID) [PMID 24981860, 35271311]; TOX4 (BioGRID) [PMID 24981860]; TP53BP1 (IntAct) [PMID 32814053]; TPR (BioGRID) [PMID 35831314]; TRA2A (BioGRID) [PMID 22939629].
PRPF40A interacts with TRIM31 (BioGRID) [PMID 34650049]; TRIM67 (BioGRID) [PMID 36215168]; TRMT112 (BioGRID) [PMID 22939629]; TSNAX (IntAct/BioGRID) [PMID 26496610]; TSPYL5 (IntAct/BioGRID) [PMID 24981860]; TTYH1 (IntAct) [PMID 32814053]; TUBA1B (BioGRID) [PMID 35831314]; TUBA1C (IntAct) [PMID 32814053]; U2AF1 (IntAct/BioGRID) [PMID 22365833]; U2AF2 (BioGRID/HPRD) [PMID 15456888, 16055720]; U2SURP (IntAct/BioGRID) [PMID 22365833]; UBE2A (IntAct) [PMID 32814053]; UBE2G1 (IntAct) [PMID 32814053]; UBE2I (IntAct/BioGRID/HPRD) [PMID 15231748, 34133714]; UBE2K (IntAct/BioGRID) [PMID 21900206]; UBQLN1 (BIND/IntAct/BioGRID/HPRD) [PMID 15231748]; UBQLN2 (BIND/IntAct/BioGRID/HPRD) [PMID 15231748]; UBQLN4 (IntAct/BioGRID/HPRD) [PMID 15231748, 16713569]; UBR4 (IntAct/BioGRID) [PMID 15231748]; UBR5 (BioGRID) [PMID 31365120]; UFL1 (BioGRID) [PMID 32807901]; UPF2 (BioGRID) [PMID 35831314]; USP7 (BioGRID) [PMID 36243803]; UTP14A (BioGRID) [PMID 22939629]; VASP (BioGRID) [PMID 16055720].
PRPF40A interacts with VCL (BIND/IntAct/BioGRID/HPRD) [PMID 15231748]; VIRMA (BioGRID) [PMID 29507755]; VPS16 (IntAct/BioGRID) [PMID 26496610]; VPS39 (BioGRID) [PMID 35271311]; VPS41 (BioGRID) [PMID 35271311]; VTN (BioGRID) [PMID 22939629]; WAS (BioGRID) [PMID 16055720]; WASF2 (BioGRID) [PMID 16055720]; WASL (BioGRID/HPRD) [PMID 14697212, 16055720]; WBP11 (HPRD) [PMID 10744724]; WBP1L (IntAct) [PMID 32814053]; WBP4 (HPRD) [PMID 9171351, 16055720]; WIF1 (BioGRID) [PMID 33961781]; WIPF1 (BioGRID) [PMID 16055720]; WWOX (BioGRID/HPRD) [PMID 16055720, 24550385]; XRCC6 (BioGRID) [PMID 16055720]; YBX1 (BioGRID) [PMID 16055720]; YEATS4 (IntAct/BioGRID) [PMID 26496610]; YLPM1 (BIND/BioGRID/HPRD) [PMID 15231748, 16055720]; YWHAG (IntAct/BioGRID/HPRD) [PMID 15324660]; YY1 (BioGRID) [PMID 24981860]; ZBTB14 (IntAct) [PMID 32814053]; ZBTB2 (BioGRID) [PMID 33301849]; ZBTB8OS (IntAct/BioGRID) [PMID 26344197, 32814053]; ZC3H10 (BioGRID) [PMID 33961781].
PRPF40A interacts with ZC3H18 (IntAct/BioGRID) [PMID 28514442, 29298432, 33961781]; ZCCHC10 (IntAct/BioGRID) [PMID 22365833, 33961781]; ZCCHC8 (BIND/IntAct/BioGRID/HPRD) [PMID 15231748]; ZFHX3 (BioGRID/HPRD) [PMID 9171351]; ZHX1 (BIND/IntAct/BioGRID) [PMID 15383276]; ZNF341 (BIND/HPRD) [PMID 15231748]; ZNF451 (BIND/IntAct/BioGRID) [PMID 15231748]; ZNF597 (IntAct) [PMID 32814053]; ZNF598 (BioGRID) [PMID 35271311]; ZNF829 (IntAct) [PMID 32814053]; ZRANB1 (BioGRID) [PMID 35944360].
PRPF40A is in a complex with ACIN1 (CORUM) [PMID 12226669]; ALYREF (CORUM) [PMID 12226669]; AQR (CORUM) [PMID 12226669]; BCAS2 (CORUM) [PMID 12226669]; BUD13 (CORUM) [PMID 12226669]; BUD31 (CORUM) [PMID 12226669]; CACTIN (CORUM) [PMID 12226669]; CD2BP2 (CORUM) [PMID 12226669]; CDC40 (CORUM) [PMID 12226669]; CDC5L (CORUM) [PMID 12226669]; CDK12 (CORUM) [PMID 12226669]; CFAP20 (CORUM) [PMID 12226669]; CIRBP (CORUM) [PMID 12226669]; CPSF6 (CORUM) [PMID 12226669]; CRNKL1 (CORUM) [PMID 12226669]; CTNNBL1 (CORUM) [PMID 12226669]; CWC15 (CORUM) [PMID 12226669]; CWC22 (CORUM) [PMID 12226669]; DDX17 (CORUM) [PMID 12226669]; DDX23 (CORUM) [PMID 12226669]; DDX39B (CORUM) [PMID 12226669]; DDX3X (CORUM) [PMID 12226669]; DDX41 (CORUM) [PMID 12226669]; DDX46 (CORUM) [PMID 12226669]; DDX5 (CORUM) [PMID 12226669].
PRPF40A is in a complex with DHX15 (CORUM) [PMID 12226669]; DHX16 (CORUM) [PMID 12226669]; DHX38 (CORUM) [PMID 12226669]; DHX8 (CORUM) [PMID 12226669]; DHX9 (CORUM) [PMID 12226669]; DNAJC8 (CORUM) [PMID 12226669]; EFTUD2 (CORUM) [PMID 12226669]; EIF4A3 (CORUM) [PMID 12226669]; ESS2 (CORUM) [PMID 12226669]; HTATSF1 (CORUM) [PMID 12226669]; IGF2BP3 (CORUM) [PMID 12226669]; IK (CORUM) [PMID 12226669]; ISY1 (CORUM) [PMID 12226669]; LSM2 (CORUM) [PMID 12226669]; LSM3 (CORUM) [PMID 12226669]; LSM4 (CORUM) [PMID 12226669]; LSM6 (CORUM) [PMID 12226669]; LSM7 (CORUM) [PMID 12226669]; LUC7L3 (CORUM) [PMID 12226669]; MAGOH (CORUM) [PMID 12226669]; MFAP1 (CORUM) [PMID 12226669]; MOV10 (CORUM) [PMID 12226669]; MTREX (CORUM) [PMID 12226669]; NCBP1 (CORUM) [PMID 12226669]; NCBP2 (CORUM) [PMID 12226669].
PRPF40A is in a complex with NUDT21 (CORUM) [PMID 12226669]; PABPC1 (CORUM) [PMID 12226669]; PAXBP1 (CORUM) [PMID 12226669]; PLRG1 (CORUM) [PMID 12226669]; PPIE (CORUM) [PMID 12226669]; PPIH (CORUM) [PMID 12226669]; PPIL1 (CORUM) [PMID 12226669]; PPIL2 (CORUM) [PMID 12226669]; PPIL3 (CORUM) [PMID 12226669]; PPM1G (CORUM) [PMID 12226669]; PPWD1 (CORUM) [PMID 12226669]; PRP4K (CORUM) [PMID 12226669]; PRPF18 (CORUM) [PMID 12226669]; PRPF19 (CORUM) [PMID 12226669]; PRPF3 (CORUM) [PMID 12226669]; PRPF31 (CORUM) [PMID 12226669]; PRPF4 (CORUM) [PMID 12226669]; PRPF6 (CORUM) [PMID 12226669]; PRPF8 (CORUM) [PMID 12226669]; PUF60 (CORUM) [PMID 12226669]; RBM15 (CORUM) [PMID 12226669]; RBM17 (CORUM) [PMID 12226669]; RBM22 (CORUM) [PMID 12226669]; RBM25 (CORUM) [PMID 12226669]; RBM39 (CORUM) [PMID 12226669].
PRPF40A is in a complex with RBM8A (CORUM) [PMID 12226669]; RNPS1 (CORUM) [PMID 12226669]; SART1 (CORUM) [PMID 12226669]; SF1 (CORUM) [PMID 12226669]; SF3A1 (CORUM) [PMID 12226669]; SF3A2 (CORUM) [PMID 12226669]; SF3A3 (CORUM) [PMID 12226669]; SF3B1 (CORUM) [PMID 12226669]; SF3B2 (CORUM) [PMID 12226669]; SF3B3 (CORUM) [PMID 12226669]; SF3B4 (CORUM) [PMID 12226669]; SF3B6 (CORUM) [PMID 12226669]; SLU7 (CORUM) [PMID 12226669]; SMNDC1 (CORUM) [PMID 12226669]; SMU1 (CORUM) [PMID 12226669]; SNRNP200 (CORUM) [PMID 12226669]; SNRNP27 (CORUM) [PMID 12226669]; SNRNP40 (CORUM) [PMID 12226669]; SNRNP70 (CORUM) [PMID 12226669]; SNRPA (CORUM) [PMID 12226669]; SNRPA1 (CORUM) [PMID 12226669]; SNRPB (CORUM) [PMID 12226669]; SNRPB2 (CORUM) [PMID 12226669]; SNRPC (CORUM) [PMID 12226669]; SNRPD1 (CORUM) [PMID 12226669].
PRPF40A is in a complex with SNRPD2 (CORUM) [PMID 12226669]; SNRPD3 (CORUM) [PMID 12226669]; SNRPE (CORUM) [PMID 12226669]; SNRPF (CORUM) [PMID 12226669]; SNRPG (CORUM) [PMID 12226669]; SNU13 (CORUM) [PMID 12226669]; SNW1 (CORUM) [PMID 12226669]; SPEN (CORUM) [PMID 12226669]; SRRM1 (CORUM) [PMID 12226669]; SRRM2 (CORUM) [PMID 12226669]; SRRT (CORUM) [PMID 12226669]; SRSF1 (CORUM) [PMID 12226669]; SRSF11 (CORUM) [PMID 12226669]; SRSF2 (CORUM) [PMID 12226669]; SRSF3 (CORUM) [PMID 12226669]; SRSF4 (CORUM) [PMID 12226669]; SRSF5 (CORUM) [PMID 12226669]; SRSF6 (CORUM) [PMID 12226669]; SRSF7 (CORUM) [PMID 12226669]; SRSF9 (CORUM) [PMID 12226669]; SYF2 (CORUM) [PMID 12226669]; TCERG1 (CORUM) [PMID 12226669]; TFIP11 (CORUM) [PMID 12226669]; THOC1 (CORUM) [PMID 12226669]; THOC2 (CORUM) [PMID 12226669].
PRPF40A is in a complex with THOC3 (CORUM) [PMID 12226669]; THOC5 (CORUM) [PMID 12226669]; THOC6 (CORUM) [PMID 12226669]; THOC7 (CORUM) [PMID 12226669]; TRA2B (CORUM) [PMID 12226669]; TRIR (CORUM) [PMID 12226669]; TXNL4A (CORUM) [PMID 12226669]; U2AF1 (CORUM) [PMID 12226669]; U2AF2 (CORUM) [PMID 12226669]; U2SURP (CORUM) [PMID 12226669]; USP39 (CORUM) [PMID 12226669]; VIRMA (CORUM) [PMID 12226669]; WBP11 (CORUM) [PMID 12226669]; WTAP (CORUM) [PMID 12226669]; XAB2 (CORUM) [PMID 12226669]; ZNF207 (CORUM) [PMID 12226669].